protein complex oligomerization
Saccharomyces cerevisiae S288C, Gene Ontology annotations

The process of creating protein oligomers, compounds composed of a small number, usually between three and ten, of component monomers; protein oligomers may be composed of different or identical monomers. Oligomers may be formed by the polymerization of a number of monomers or the depolymerization of a large protein polymer.

Identifier: GO:0051259
Synonyms: protein oligomer assembly; protein oligomer formation; protein oligomerization
Parent terms: is a protein-containing complex assembly
Child terms with annotated genes: protein hexamerization (3); protein homooligomerization (4); protein heterooligomerization (2)
Aspect: biological process
Evidence codes: IBA biological aspect of ancestor; IEA electronic annotation

Genes annotated directly (2):
- JAC1 (J-type chaperone JAC1): involved in, IEA
- HSP42 (heat shock protein HSP42): involved in, IBA

Further genes annotated to more specific terms (7):
- DNM1 (dynamin-related GTPase DNM1)
- TSA2 (thioredoxin peroxidase TSA2)
- TSA1 (thioredoxin peroxidase TSA1)
- AFG2 (AAA family ATPase AFG2)
- MSP1 (protein-degrading AAA family ATPase MSP1)
- SPF1 (ion-transporting P-type ATPase SPF1)
- MRX16 (Mrx16p)
